Aurora kinase C (AURKC)
Therapeutic Target Database, clinical trial target

Gene: AURKC
Synonyms: Serine/threonine-protein kinase aurora-C; STK13; Aurora/Ipl1/Eg2 protein 2; Aurora/Ipl1-related kinase 3; Aurora-related kinase 3; Aurora-C; Aurora 3; ARK3; ARK-3; AIRK3; AIK3; AIE2
Class: Kinase
EC number: EC 2.7.11.1
Function: The CPC complex has essential functions at the centromere in ensuring correct chromosome alignment and segregation and is required for chromatin-induced microtubule stabilization and spindle assembly. Plays also a role in meiosis and more particularly in spermatogenesis. Has redundant cellular functions with AURKB and can rescue an AURKB knockdown. Like AURKB, AURKC phosphorylates histone H3 at 'Ser-10' and 'Ser-28'. AURKC phosphorylates the CPC complex subunits BIRC5/survivin and INCENP leading to increased AURKC activity. Phosphorylates TACC1, another protein involved in cell division, at 'Ser-228'. Serine/threonine-protein kinase component of the chromosomal passenger complex (CPC), a complex that acts as a key regulator of mitosis.

Drugs by highest clinical status
Phase 2: ABT-348 (modulator); PHA-739358 (inhibitor)
Phase 1: GSK1070916 (modulator); GSK1070916A (modulator); HPP-607 (inhibitor); AMG 900 (modulator); SNS-314 (inhibitor)
Discontinued in Phase 1: MK-6592 (inhibitor)
Investigative: 7-bromoindirubin-3-acetoxime (inhibitor); BMS-739562 (inhibitor); MP-529 (inhibitor); BPR1K-0224 (inhibitor); 2np8 (inhibitor); PMID16451062C46 (inhibitor); 7-fluoroindirubin-3-acetoxime (inhibitor); 7-iodoindirubin-3-oxime (inhibitor); 7-chloroindirubin-3-oxime (inhibitor); 7-bromoindirubin-3-oxime (inhibitor); quinazoline deriv. 1 (inhibitor); Glycyl-H 1152 (inhibitor); 7-fluoroindirubin-3-oxime (inhibitor); Indirubin-3-acetoxime (inhibitor); PMID20855207C25 (inhibitor); K00244 (inhibitor); Indirubin-3-methoxime (inhibitor); 6-bromoindirubin-3-oxime (inhibitor); SU 6656 (inhibitor); Indirubin-3'-monoxime (inhibitor)
